# macroautophagy

Organism: Caenorhabditis elegans
Source: Gene Ontology annotations
Aspect: biological process
Evidence codes: IBA biological aspect of ancestor; IDA direct assay; IEA electronic annotation; IMP mutant phenotype; NAS non-traceable author statement

The autophagic process that proceeds via the formation of an autophagosome.

Genes annotated directly (18):
- atg-16.1 (Autophagic-related protein 16.1): involved in, NAS PMID:24185444
- epg-8 (MRG domain-containing protein): involved in, IMP PMID:21116129
- atg-13 (Autophagy-related protein 13 homolog): involved in, NAS PMID:19377305
- lgg-3 (Ubiquitin-like protein atg-12): involved in, NAS PMID:24185444
- atg-5 (Autophagy-related protein 5): involved in, NAS PMID:24185444; IEA
- epg-4 (Ectopic P granules protein 4): involved in, IMP PMID:20550938; IBA
- epg-2 (Ectopic P granules protein 2): involved in, IMP PMID:20550938
- epg-6 (Ectopic P granules protein 6): involved in, NAS PMID:21802374
- atg-2 (Autophagy-related protein 2): involved in, NAS PMID:21802374
- vps-25 (Vacuolar protein-sorting-associated protein 25): involved in, IEA
- epg-5 (Ectopic P granules protein 5): involved in, IMP PMID:20550938
- epg-3 (Ectopic P granules protein 3;Transmembrane protein 49): involved in, IMP PMID:20550938
- atg-16.2 (Autophagic-related protein 16.2): involved in, NAS PMID:24185444
- lgg-2 (Protein lgg;Protein lgg-2): involved in, IEA
- atg-3 (Ubiquitin-like-conjugating enzyme ATG3): involved in, IDA PMID:23530068
- lgg-1 (Protein lgg-1): involved in, IMP (happens during response to heat) PMID:28198373
- unc-51 (Serine/threonine-protein kinase unc-51): involved in, NAS PMID:19377305
- vps-15 (non-specific serine/threonine protein kinase): involved in, IEA

Genes annotated directly: involved in, IBA (8):
- rbg-2 (Rab3 GTPase-activating protein regulatory subunit)
- ufd-3 (PUL domain-containing protein;Ubiquitin fusion degradation protein 3 homolog)
- vti-1 (t-SNARE coiled-coil homology domain-containing protein)
- T23G11.7 (HAUS6_N domain-containing protein;Vacuolar protein sorting-associated protein VTA1 homolog)
- Y34B4A.2 (UV radiation resistance-associated gene protein-like)
- vps-13D (Ricin B-type lectin domain-containing protein)
- vps-41 (Vacuolar protein sorting-associated protein 41 homolog)
- vps-13A (Vacuolar protein sorting-associated protein 13)

Complexes and other annotated entities (6):
- atg-5-atg-12-atg-16.1 complex: involved in, NAS PMID:24185444
- atg-5-atg-12-atg-16.1-atg-16.2 complex: involved in, NAS PMID:24185444
- atg-5-atg-12-atg-16.2 complex: involved in, NAS PMID:24185444
- ATG12-ATG5 complex: involved in, NAS PMID:24185444
- epg-6-atg-2 complex: involved in, NAS PMID:21802374
- unc-51-atg-13 complex: involved in, NAS PMID:19377305

Further genes annotated to more specific terms (43):
- pdr-1 (E3 ubiquitin-protein ligase parkin;RBR-type E3 ubiquitin transferase;Ubiquitin-like domain-containing protein)
- hpk-1 (Homeodomain-interacting protein kinase 1)
- T24H7.9 (GyrI-like small molecule binding domain-containing protein)
- epg-7 (Autophagy-related protein 11 C-terminal domain-containing protein)
- bec-1 (Beclin homolog)
- cdc-48.1 (Transitional endoplasmic reticulum ATPase homolog 1)
- K02D10.1 (Glycerol-3-phosphate phosphatase;Putative NipSnap protein K02D10.1)
- Y105C5A.24 (Protein kinase domain-containing protein)
- atg-9 (Autophagy-related protein 9)
- T07F12.4 (Protein kinase domain-containing protein)
- atg-4.2 (Cysteine protease atg-4.2)
- pink-1 (Serine/threonine-protein kinase pink-1, mitochondrial)
- atg-4.1 (Cysteine protease atg-4.1)
- rab-19 (Ras-related protein Rab-43)
- D2085.7 (Integrase)
- fndc-1 (FUN14 domain-containing protein fndc-1)
- egli-1 (Transmembrane protein 41 homolog)
- vps-34 (Phosphatidylinositol 3-kinase catalytic subunit type 3)
- ufm-1 (Ubiquitin-fold modifier 1)
- epg-9 (Autophagy-related protein 101)
- F56C9.10 (BCAS3 WD40 domain-containing protein)
- cdc-48.2 (Transitional endoplasmic reticulum ATPase homolog 2)
- atg-10 (Ubiquitin-like-conjugating enzyme ATG10)
- sqst-5 (ZZ-type domain-containing protein)
- sqst-2 (ZZ-type domain-containing protein)
- atg-7 (Ubiquitin-like modifier-activating enzyme ATG7)
- ykt-6 (synaptobrevin family protein)
- allo-1 (Allophagy receptor allo-1)
- sqst-1 (ZZ-type domain-containing protein)
- ZC247.1 (63 kDa sperm flagellar membrane protein)
- snx-14 (Sorting nexin-12)
- rab-1 (RAB family)
- gldi-4 (ZZ-type domain-containing protein)
- atg-18 (Autophagy-related protein 18)
- ufc-1 (Ubiquitin-fold modifier-conjugating enzyme 1)
- phb-2 (Mitochondrial prohibitin complex protein 2)
- vps-39 (CNH domain-containing protein;Vacuolar protein sorting-associated protein 39 homolog)
- ced-9 (Apoptosis regulator ced-9)
- emc-6 (ER membrane protein complex subunit 6)
- sqst-3 (ZZ-type domain-containing protein)
- dct-1 (NIP3 homolog)
- sqst-4 (ZZ-type domain-containing protein)
- ufl-1 (E3 UFM1-protein ligase 1 homolog)

Identifier: GO:0016236
Parent terms: is a autophagy
Child terms with annotated genes: mitophagy (27); pexophagy (6); ribophagy (1); aggrephagy (12); nucleophagy (17); reticulophagy (10); glycophagy (8); autophagosome-lysosome fusion (2); autophagosome maturation (9); xenophagy (4); autophagosome organization (34)
